Relations of Homo sapiens CSTF2T in curated interaction databases, through Pathway Commons

CSTF2T interacts with AKAP1 (BioGRID) [PMID 34079125]; AKAP8L (IntAct/BioGRID) [PMID 32296183]; AMD1 (BioGRID) [PMID 33961781]; ANAPC2 (BioGRID) [PMID 34079125]; ATG16L1 (BioGRID) [PMID 30196744]; ATP23 (IntAct/BioGRID) [PMID 32296183]; BAG2 (BioGRID) [PMID 33961781]; BIRC2 (IntAct/BioGRID) [PMID 28514442, 33961781]; BRD4 (BioGRID) [PMID 32416067]; CAPN2 (BioGRID) [PMID 33961781]; CDSN (BioGRID) [PMID 32296183]; CEP170P1 (IntAct/BioGRID) [PMID 26496610]; CLINT1 (IntAct/BioGRID) [PMID 28514442, 33961781]; COL17A1 (IntAct/BioGRID) [PMID 32296183]; CPEB1 (IntAct/BioGRID) [PMID 28514442, 33961781]; CPSF1 (BioGRID) [PMID 7590244]; CPSF2 (BioGRID) [PMID 14749727]; CPSF3 (IntAct/BioGRID) [PMID 26496610]; CPSF4 (BioGRID) [PMID 14749727]; CPSF6 (BioGRID) [PMID 35271311]; CRTAP (IntAct/BioGRID) [PMID 28514442, 33961781]; CRYAA (BioGRID) [PMID 24453475]; CSTF1 (IntAct/BioGRID) [PMID 26344197, 28514442, 33961781]; CSTF2 (IntAct/BioGRID) [PMID 26344197, 28514442, 33961781]; CSTF3 (IntAct/BioGRID) [PMID 22939629, 26344197, 28514442, 33961781].
CSTF2T interacts with CTAG1A (IntAct/BioGRID) [PMID 32296183]; CTAG1B (IntAct/BioGRID) [PMID 32296183]; CTDSP1 (IntAct/BioGRID) [PMID 32296183]; CUL4B (BioGRID) [PMID 28225217]; DCPS (BioGRID) [PMID 29478914]; DHX34 (BioGRID) [PMID 33961781]; DUSP16 (BioGRID) [PMID 33961781]; ESR1 (IntAct/BioGRID) [PMID 31527615]; EWSR1 (BioGRID) [PMID 24999758]; FAM168B (IntAct/BioGRID) [PMID 32296183]; FANCG (IntAct/BioGRID) [PMID 28514442, 33961781]; FBXW11 (BioGRID) [PMID 25900982]; FEM1A (BioGRID) [PMID 33961781]; FIP1L1 (IntAct/BioGRID) [PMID 14749727, 26496610]; FOXI1 (IntAct/BioGRID) [PMID 32296183]; FOXJ2 (IntAct/BioGRID) [PMID 32296183]; GOLGA2 (IntAct/BioGRID) [PMID 21516116]; HDAC1 (BioGRID) [PMID 34709266]; HGS (IntAct/BioGRID) [PMID 25416956]; HNF4A (BIND) [PMID 14988562]; HSPA1A (BioGRID) [PMID 33961781]; HSPA1B (BioGRID) [PMID 33961781]; HSPA7 (BioGRID) [PMID 33961781]; KDM1A (BioGRID) [PMID 34709266]; LASP1 (IntAct/BioGRID) [PMID 32296183].
CSTF2T interacts with LCK (BioGRID) [PMID 34079125]; MAPK3 (IntAct/BioGRID) [PMID 26496610]; MYO1C (IntAct/BioGRID) [PMID 26496610]; OCIAD1 (BioGRID) [PMID 33961781]; P3H1 (IntAct/BioGRID) [PMID 28514442, 33961781]; PADI4 (BioGRID) [PMID 33961781]; PAPOLA (BioGRID) [PMID 26344197]; PKNOX2 (IntAct/BioGRID) [PMID 32296183]; PLEKHA4 (BioGRID) [PMID 31091453]; PRKN (BioGRID) [PMID 35987950]; PRPH (BioGRID) [PMID 34079125]; RCOR1 (BioGRID) [PMID 34709266]; RFX5 (IntAct/BioGRID) [PMID 28514442, 33961781]; RICTOR (BioGRID) [PMID 35973513]; RUNX1 (BioGRID) [PMID 28533407]; SMYD3 (IntAct/BioGRID) [PMID 32296183]; SORCS2 (BioGRID) [PMID 33961781]; SPAG8 (IntAct/BioGRID) [PMID 32296183]; SQSTM1 (BioGRID) [PMID 34079125]; STH (IntAct/BioGRID) [PMID 32296183]; SYMPK (IntAct/BioGRID) [PMID 28514442, 29395067, 33961781]; TIMMDC1 (BioGRID) [PMID 33961781]; TLE5 (IntAct/BioGRID) [PMID 32296183]; TNIP2 (BioGRID) [PMID 27609421]; TOX2 (IntAct/BioGRID) [PMID 32296183].
CSTF2T interacts with TRIM67 (BioGRID) [PMID 36215168]; U2SURP (IntAct/BioGRID) [PMID 28514442, 33961781]; UBQLN1 (IntAct/BioGRID/HPRD) [PMID 16189514, 25416956, 32296183]; UBQLN2 (IntAct/BioGRID) [PMID 32296183, 33277362]; UBQLN4 (IntAct/BioGRID/HPRD) [PMID 16713569]; VIRMA (BioGRID) [PMID 29507755]; XPO1 (BioGRID) [PMID 26344197]; ZHX1-C8orf76 (BioGRID) [PMID 33961781]; ZNF571 (IntAct/BioGRID) [PMID 28514442, 33961781]; ZRANB1 (BioGRID) [PMID 35944360].
CSTF2T is in a complex with CSTF1 (IntAct) [PMID 10669729, 14681455, 24957598, 29186539, 35177536]; CSTF3 (IntAct) [PMID 10669729, 14681455, 24957598, 29186539, 35177536].